Gene list: steatosis hrg
Species: Homo sapiens
Database: Enrichr library Enrichr Users Contributed Lists 2020
Set type: gene lists contributed by users
Resource: https://maayanlab.cloud/Enrichr

Genes (350):
ARHGEF3, PFKP, PRODH, FGFBP1, FETUB, ETNK2, AQP7, CPED1, TRAPPC9, MTMR3, IGF1, SLC39A11, CYP19A1, SAA1, TFCP2L1, FAM86B2, ARG1, APOA5, AIF1, AQP7B, PLIN2, TMPRSS6, FASN, CYP2A6, CCL21,
SEMA3C, CXCL13, IYD, CD70, ACSM5, MUC1, NINL, SULT1C2, ANXA1, BTG2, GRID1, WFDC21P, CA8, ACOX2, GPR153, HOGA1, BMF, SERPIND1, PRR15L, PCK1, RNF125, SLCO1B3, PVR, AKR7A2, CLEC3B,
MMP3, NFE2, CYP2C9, IL1RN, ADH1B, NFASC, TNFSF9, DSE, APOA2, AREG, SLC23A3, KCNE5, ZC2HC1C, PLG, PEG10, LY6G6C, SLC22A10, CCDC170, GLYCTK, SLC38A3, SLC22A25, SPARCL1, ATOH8, HS6ST3, AKR7A3,
APOC4, IGSF23, GLOD5, LTBP1, KRTAP4-1, HSD3B1, ROR2, CYP2C19, TDO2, SERPINC1, MGP, TAT, CLDN14, INHBA, ANGPTL4, CYP2C18, PID1, VIL1, NGF, FMO5, PPP1R3C, NLRC5, PDE8B, SELENBP1, SLC4A4,
CADM3, SARDH, TRAF3IP3, ACSM2B, CDH16, THSD1, EPHX2, AGXT, PON1, PPP1R27, F7, TMEM217B, SLC37A2, SLC39A5, REEP6, SLC17A4, ATP2B4, NSG1, SLN, GATM, ADH1A, PLA2G1B, ETV1, PSCA, HSPA2,
DHRS9, SLC27A5, PPP1R3B, KCNMA1, PKLR, DKK1, MROH8, ERICH4, SAA2, PDZK1IP1, RDH5, CYP7A1, PPP1R1A, MSRA, FRY, DPYS, GPR87, AKR7L, IDO2, UPB1, ACSM2A, EEF2KMT, ALDOB, TXNIP, CPS1,
VEPH1, MOGAT1, EVA1C, MTTP, PDK4, AQP9, ALDH4A1, TM6SF2, FOLH1B, SLC10A1, ABCC9, ASB4, C1QTNF4, NOX4, LIF, IRF6, TTBK1, RASL11A, CHGA, EXOC3L4, MMP14, RARRES1, MATN2, ABCG8, ZNF521,
SLC6A13, GFPT2, KHK, ALDH1L1, RHBG, VEGFC, CYP3A43, SPINT3, GNMT, PGLYRP2, LINGO2, PDE11A, SYNDIG1, CARD11, CYP2A13, CHN2, AQP7P3, CYP2E1, ARHGAP31, CAPN5, DCN, HOPX, GFRA4, TMEM217, WNT5A,
BDH1, INSIG1, SDS, SCP2, PFKFB1, GPT, KMO, PLIN1, NR0B2, HSD11B1, KCNK5, LUM, OTC, PTPRD, A1BG, BAIAP2L2, APOC1, HPD, FBXO32, ENTPD8, SORL1, MYCL, FMO1, MYO5B, ACSS1,
SPINK13, ZMYND12, SLCO1B7, CTH, DUSP10, NOL4, GALNT15, PLXNC1, SH3PXD2A, PBLD, CYP8B1, TNS1, COL27A1, MRC1, CYP4F3, PHYHD1, TSPAN33, MMP7, SORBS2, BAAT, DIO1, IMPA2, HSD3B2, KRT16, AGXT2,
LAMA4, SLCO2B1, HAO2, CLCN5, ZG16, SLC23A1, DACT1, NEURL3, C8B, RTP3, DPF3, GAL3ST1, DEFB103A, HPGD, ZNF541, MRC2, FAM86B1, MMD, IFITM10, CCDC178, PCK2, CYP3A5, LRG1, FZD7, NR1I3,
SLC22A1, ACSM1, PRODH2, ADH4, APOC3, DEFB103B, DGAT2, SLC2A5, ALDH1A3, BBOX1, CYP1A2, PROC, DEFB1, SORD, ULK4, PHLDA3, PRUNE2, KRT33A, GLYAT, MFSD2A, SPOCD1, ACOT12, RUNX2, SLC22A3, ANGPTL3,
HEG1, LY9, GBP4, CDC20B, MS4A10, PLCG2, MYO10, SLCO1B1, SLC22A7, STAC, MYCLP1, SKAP1, LIPG, CDC42EP3, SPINK1, NUGGC, ESPN, FOLH1, FNDC5, FAM151A, SLC5A9, SLC2A2, ABAT, HRG, CXCL10,
SLC14A1, AGR2, SCG5, MYO7A, G0S2, CYP2A7, APOA4, SLC22A9, GDF15, KNG1, SHANK2, GBP7, GPD1, GPR88, KLB, ADARB2, MARCO, IGFBP6, DLG2, ADH1C, F12, KIF3C, SCN1A, DAO, ERP27
